Organism: Homo sapiens
Source: Enrichr library DisGeNET
Set type: genes associated with a disease
Resource: https://www.disgenet.org

Genes (49):
ACR ADRB2 ASIC3 BDNF C11orf40 CASP1 CES2 COMT CRH CSF2 CXCL8 DRD3 EDN1 FMR1 GCH1 HFE HTR2A IL10 IL4 IL6 KRT7 LAMC2 MAOA MAOB MEFV
MIR143 MIR145 MT-CYB MYT1L NLRP3 NOS1 NOS2 NOS3 NR3C1 NRXN3 OPRM1 PCYT1A PRKAA1 PRKAA2 PRKAB1 SCG2 SCLY SLC6A4 TAC1 TAL1 TCP1 TNF TSC22D3 ZNF77

Gene list: Fibromyalgia
